# Monocyte Kidney Mouse

Organism: Mus musculus
Source: Enrichr library CellMarker 2024
Set type: marker genes of a cell type
Resource: http://bio-bigdata.hrbmu.edu.cn/CellMarker/

Genes (15):
Cx3cr1, Pecam1, Cd14, Apoe, Ppp1r9b, Fcgr4, Aif1, Ccr2, Fcgr2b, Itgal, Csf1r, Ptprc, Cd44, Itgam, Sell
